ZNF138 (zinc finger protein 138)
Homo sapiens, ChEA3 tissue library, adipose

Content: genes co-expressed with the factor in samples of this tissue

Co-expressed genes (300):
GIN1 ZNF658 CCNC WDR5B ARMC1 TGDS CEP20 LMBRD2 ZNF680 ZNF271P DCPH1 PRMT9 CNOT7 RMND1 TRMT10A NAA30 SPRTN KRR1 LRRC40 TADA1 MYNN SLC30A6 POLR3F ATAD1 UPRT
GUF1 ZHX1 MRPL50 ODR4 SDAD1 CUL5 SHLD2 UBE2W TSNAX C2orf69 MED7 FAABTP VEZT GEMIN2 URI1 CHUK SLC25A46 TFAM TOMM70 WDSUB1 RRP15 SWT1 AP5M1 RHOT1 FAM114A2
MICU2 GPR180 MANEA ARB2A ELMOD2 ALG6 AGPS FPGT ZBTB41 LIG4 CMTR2 NUP54 ZNF879 ABRAXAS2 AZI2 NBN UTP23 GLMN FBXO28 ATE1 ABHD10 UFM1 ZMYM1 FASTKD3 PIK3CA
TCAIM TMED5 THAP1 ARL5A VPS50 ZNF195 HELQ RBAK TIGD7 VAMP7 FASTKD2 ETFRF1 ZNF181 RANBP6 TRMT5 ZNF770 ELAC1 CBR4 AASDH ABHD13 MOB4 BTBD1 SRP19 HLTF EIF2A
TBC1D23 HBS1L MRPS35 DDX59 QRSL1 ARHGAP12 ITCH EXOC5 ZBTB6 ABCD3 ACTR6 TRIM23 USO1 OSTM1 ERGIC2 C1orf52 LARP1B SMARCAD1 PDIK1L ZNF547 RBM45 ZNF189 MTFR1 WDR53 COMMD10
COIL PCGF6 ACER3 NDUFAF4 KIAA1586 RPRD1A CPNE3 FASTKD1 SLC35A5 ZNF92 MAGOHB ALKBH8 PRMT3 TRMT11 ING3 ETAA1 CLPX SOCS4 TRMT1L AUH LZIC RPE TAF9B TRAPPC13 ARL6
SIKE1 OTUD6B PPP2R3C BAG5 DNAJC24 RPP30 RARS2 APPBP2 TRMT10C DBR1 TTC33 SLC30A9 PTCD2 AKAP10 NKIRAS1 GCFC2 MRPL19 TMEM106B SCFD1 PTER NXT2 COMMD2 WASHC4 LIAS RAB33B
PMS1 PTAR1 ANKRD31 UBE2V2 ZFAND1 CASP6 NUDT12 AK6 MTRF1 PDCD6IP UBA5 PPIL4 RNF170 CEP44 UHMK1 UBA3 DCUN1D4 SREK1IP1 CDC40 ATMIN PIGN UEVLD STYX FOXN2 LNPK
MRPL1 TVP23B KPNA1 VPS41 SETD9 OSGEPL1 DYNLT2 SEPSECS INTS2 NOC3L UCHL5 EIF2S1 ATF2 ZNF615 ZNF433 EEF1AKMT2 RBM18 FBXO45 TBK1 XRCC4 ZNF577 CGRRF1 DHFR2 ZBTB1 PRKAA2
MTREX HSDL2 ARV1 FBXO22 TRMT61B MYCBP EPM2AIP1 SDAD1P1 BET1 ZNF24 OPA1 THAP5 LYPLA1 GNPAT PSMC6 TEFM JRKL TWF1 GORAB TMEM167A RAB30 LYPLAL1 CPSF3 CUL2 SNX14
BPNT2 TMCO1 VPS37A LIN52 PRELID3B ZC3H15 ZBTB11 GFM1 GTF3C3 UMAD1 ASB7 FYTTD1 PRPF40A DNAJC25-GNG10 CAAP1 FAM133B CHMP2B MINDY3 KATNBL1 TMA16 POT1 ABCB7 HAUS1 GTPBP8 ISCA1
AP1AR CCDC126 ZNF501 MCEE PRIMPOL PNPLA8 SNRNP27 SAR1A ASF1A DUS4L CEP57L1 IBTK DCLRE1A ZBTB33 ZNF491 KATNA1 GTPBP10 C11orf58 SPATA7 MRPS10 GLRB NIPA1 SKIC3 NUP133 HAUS6
